# ventral head epidermis primordium (part 2 of 2)

Organism: Drosophila melanogaster
Source: Alliance of Genome Resources curated wild-type expression

A(n) primordium that develops into some ventral head epidermis. It develops from some antennal anlage.

Genes expressed here, continued:
- Iswi: (embryonic stage 10, RNA in situ); (embryonic stage 9, RNA in situ)
- jbug: (embryonic stage 9, RNA in situ); (embryonic stage 10, RNA in situ)
- jigr1: (embryonic stage 9, RNA in situ); (embryonic stage 10, RNA in situ)
- jing: (embryonic stage 11, RNA in situ); (embryonic stage 12, RNA in situ)
- Klp61F: (embryonic stage 9, RNA in situ); (embryonic stage 10, RNA in situ)
- klu: (embryonic stage 10, RNA in situ); (embryonic stage 9, RNA in situ)
- kni: (embryonic stage 12, RNA in situ); (embryonic stage 11, RNA in situ)
- knrl (knirps-like): (embryonic stage 10, RNA in situ); (embryonic stage 9, RNA in situ)
- ktub: (embryonic stage 10, RNA in situ); (embryonic stage 9, RNA in situ)
- kuk: (embryonic stage 9, RNA in situ); (embryonic stage 10, RNA in situ)
- L: (embryonic stage 9, RNA in situ); (embryonic stage 10, RNA in situ)
- l(1)sc: (embryonic stage 9, RNA in situ); (embryonic stage 10, RNA in situ)
- l(2)37Cb: (embryonic stage 12, RNA in situ); (embryonic stage 11, RNA in situ)
- l(2)k09913: (embryonic stage 9, RNA in situ); (embryonic stage 10, RNA in situ)
- l(3)neo38: (embryonic stage 9, RNA in situ); (embryonic stage 10, RNA in situ)
- La: (embryonic stage 10, RNA in situ); (embryonic stage 9, RNA in situ)
- Lac: (embryonic stage 11, RNA in situ); (embryonic stage 9, RNA in situ); 2 more
- LanA: (embryonic stage 12, RNA in situ); (embryonic stage 11, RNA in situ)
- Letm1 (Leucine zipper and EF-hand containing transmembrane protein 1): (embryonic stage 11, RNA in situ); (embryonic stage 12, RNA in situ)
- lin-28: (embryonic stage 10, RNA in situ); (embryonic stage 9, RNA in situ)
- link: (embryonic stage 9, RNA in situ); (embryonic stage 10, RNA in situ)
- Lint-O: (embryonic stage 9, RNA in situ); (embryonic stage 10, RNA in situ)
- loco: (embryonic stage 12, RNA in situ); (embryonic stage 11, RNA in situ)
- lok: (embryonic stage 9, RNA in situ); (embryonic stage 10, RNA in situ)
- lov: (embryonic stage 9, RNA in situ); (embryonic stage 10, RNA in situ)
- Lrch: (embryonic stage 10, RNA in situ); (embryonic stage 9, RNA in situ)
- Lrt: (embryonic stage 11, RNA in situ); (embryonic stage 10, RNA in situ); 2 more
- mab-21: (embryonic stage 9, RNA in situ); (embryonic stage 10, RNA in situ)
- mad2: (embryonic stage 10, RNA in situ); (embryonic stage 9, RNA in situ)
- MAGE: (embryonic stage 10, RNA in situ); (embryonic stage 9, RNA in situ)
- mago: (embryonic stage 9, RNA in situ); (embryonic stage 10, RNA in situ)
- Map60: (embryonic stage 9, RNA in situ); (embryonic stage 10, RNA in situ)
- mars: (embryonic stage 9, RNA in situ); (embryonic stage 10, RNA in situ)
- Mcm3: (embryonic stage 10, RNA in situ); (embryonic stage 9, RNA in situ)
- Mcm5: (embryonic stage 9, RNA in situ); (embryonic stage 10, RNA in situ)
- Med: (embryonic stage 10, RNA in situ); (embryonic stage 9, RNA in situ)
- MED17: (embryonic stage 9, RNA in situ); (embryonic stage 10, RNA in situ)
- Meltrin: (embryonic stage 12, RNA in situ); (embryonic stage 9, RNA in situ); 2 more
- Mes2: (embryonic stage 9, RNA in situ); (embryonic stage 10, RNA in situ)
- MESR3: (embryonic stage 10, RNA in situ); (embryonic stage 9, RNA in situ)
- mid: (embryonic stage 9, RNA in situ); (embryonic stage 11, RNA in situ); 2 more
- milt: (embryonic stage 10, RNA in situ); (embryonic stage 9, RNA in situ)
- Mink: (embryonic stage 9, RNA in situ); (embryonic stage 10, RNA in situ)
- mira: (embryonic stage 9, RNA in situ); (embryonic stage 10, RNA in situ)
- mirr: (embryonic stage 10, RNA in situ); (embryonic stage 9, RNA in situ)
- Mitf: (embryonic stage 11, RNA in situ); (embryonic stage 12, RNA in situ); 2 more
- mld: (embryonic stage 9, RNA in situ); (embryonic stage 10, RNA in situ)
- Mnt: (embryonic stage 10, RNA in situ); (embryonic stage 9, RNA in situ)
- mod(mdg4): (embryonic stage 9, RNA in situ); (embryonic stage 10, RNA in situ)
- mRpL45 (mitochondrial ribosomal protein L45): (embryonic stage 10, RNA in situ); (embryonic stage 9, RNA in situ)
- msps: (embryonic stage 9, RNA in situ); (embryonic stage 10, RNA in situ)
- ncd: (embryonic stage 10, RNA in situ); (embryonic stage 9, RNA in situ)
- nclb: (embryonic stage 10, RNA in situ); (embryonic stage 9, RNA in situ)
- Ndfip: (embryonic stage 9, RNA in situ); (embryonic stage 10, RNA in situ)
- Nek2: (embryonic stage 9, RNA in situ); (embryonic stage 10, RNA in situ)
- nerfin-1: (embryonic stage 9, RNA in situ); (embryonic stage 10, RNA in situ)
- NetA: (embryonic stage 10, RNA in situ); (embryonic stage 9, RNA in situ)
- Neu2: (embryonic stage 10, RNA in situ); (embryonic stage 9, RNA in situ)
- neur: (embryonic stage 10, RNA in situ); (embryonic stage 9, RNA in situ)
- Nhe2: (embryonic stage 9, RNA in situ); (embryonic stage 10, RNA in situ)
- NimC4: (embryonic stage 10, RNA in situ); (embryonic stage 9, RNA in situ)
- Nin: (embryonic stage 10, RNA in situ); (embryonic stage 9, RNA in situ)
- nkd: (embryonic stage 11, RNA in situ); (embryonic stage 12, RNA in situ)
- Nnf1a: (embryonic stage 10, RNA in situ); (embryonic stage 9, RNA in situ)
- noc: (embryonic stage 10, RNA in situ); (embryonic stage 9, RNA in situ)
- nop5: (embryonic stage 9, RNA in situ); (embryonic stage 10, RNA in situ)
- Nopp140: (embryonic stage 10, RNA in situ); (embryonic stage 9, RNA in situ)
- Nrt: (embryonic stage 10, RNA in situ); (embryonic stage 9, RNA in situ)
- nrv2: (embryonic stage 9, RNA in situ); (embryonic stage 10, RNA in situ)
- nub: (embryonic stage 10, RNA in situ); (embryonic stage 9, RNA in situ)
- nuf: (embryonic stage 9, RNA in situ); (embryonic stage 10, RNA in situ)
- Nup50: (embryonic stage 9, RNA in situ); (embryonic stage 10, RNA in situ)
- Nxt1: (embryonic stage 10, RNA in situ); (embryonic stage 9, RNA in situ)
- Obp99a: (embryonic stage 10, RNA in situ); (embryonic stage 9, RNA in situ)
- oc: (embryonic stage 9, RNA in situ); (embryonic stage 10, RNA in situ)
- Ocho: (embryonic stage 9, RNA in situ); (embryonic stage 10, RNA in situ); 2 more
- odd (odd skipped): (embryonic stage 9, RNA in situ); (embryonic stage 10, RNA in situ)
- ogre: (embryonic stage 11, RNA in situ); (embryonic stage 12, RNA in situ)
- Optix: (embryonic stage 10, RNA in situ); (embryonic stage 9, RNA in situ)
- Orc2: (embryonic stage 9, RNA in situ); (embryonic stage 10, RNA in situ)
- Orc5: (embryonic stage 9, RNA in situ); (embryonic stage 10, RNA in situ)
- Orc6: (embryonic stage 10, RNA in situ); (embryonic stage 9, RNA in situ)
- Orct2: (embryonic stage 10, RNA in situ); (embryonic stage 11, RNA in situ); 2 more
- Pak (p21-activated kinase): (embryonic stage 9, RNA in situ); (embryonic stage 11, RNA in situ); 2 more
- path: (embryonic stage 9, RNA in situ); (embryonic stage 10, RNA in situ); 2 more
- pav: (embryonic stage 9, RNA in situ); (embryonic stage 10, RNA in situ)
- PCNA: (embryonic stage 10, RNA in situ); (embryonic stage 9, RNA in situ)
- Pdcd4: (embryonic stage 10, RNA in situ); (embryonic stage 9, RNA in situ)
- pdm2: (embryonic stage 12, RNA in situ); (embryonic stage 10, RNA in situ); 2 more
- phtm: (embryonic stage 9, RNA in situ); (embryonic stage 10, RNA in situ)
- phyl: (embryonic stage 10, RNA in situ); (embryonic stage 9, RNA in situ)
- Piezo (piezo): (embryonic stage 11, RNA in situ); (embryonic stage 9, RNA in situ); 2 more
- Pif1A: (embryonic stage 10, RNA in situ); (embryonic stage 9, RNA in situ)
- pita: (embryonic stage 9, RNA in situ); (embryonic stage 10, RNA in situ)
- pnt: (embryonic stage 9, RNA in situ); (embryonic stage 11, RNA in situ); 2 more
- Poc1: (embryonic stage 10, RNA in situ); (embryonic stage 9, RNA in situ)
- pod1: (embryonic stage 9, RNA in situ); (embryonic stage 10, RNA in situ)
- PolD1: (embryonic stage 10, RNA in situ); (embryonic stage 9, RNA in situ)
- Pop2: (embryonic stage 9, RNA in situ); (embryonic stage 10, RNA in situ)
- porin: (embryonic stage 10, RNA in situ); (embryonic stage 9, RNA in situ)
- Ppa: (embryonic stage 9, RNA in situ); (embryonic stage 10, RNA in situ)
- pros (prospero): (embryonic stage 9, RNA in situ); (embryonic stage 10, RNA in situ)
- Prp40: (embryonic stage 9, RNA in situ); (embryonic stage 10, RNA in situ)
- pths: (embryonic stage 9, RNA in situ); (embryonic stage 10, RNA in situ)
- Ptpmeg: (embryonic stage 9, RNA in situ); (embryonic stage 10, RNA in situ)
- Ptr: (embryonic stage 11, RNA in situ); (embryonic stage 9, RNA in situ); 2 more
- pxb: (embryonic stage 9, RNA in situ); (embryonic stage 10, RNA in situ)
- pzg: (embryonic stage 9, RNA in situ); (embryonic stage 10, RNA in situ)
- RalGPS: (embryonic stage 10, RNA in situ); (embryonic stage 9, RNA in situ)
- Ran: (embryonic stage 9, RNA in situ); (embryonic stage 10, RNA in situ)
- RanGAP: (embryonic stage 10, RNA in situ); (embryonic stage 9, RNA in situ)
- RapGAP1: (embryonic stage 10, RNA in situ); (embryonic stage 9, RNA in situ)
- rau: (embryonic stage 9, RNA in situ); (embryonic stage 10, RNA in situ)
- Rbbp5: (embryonic stage 10, RNA in situ); (embryonic stage 9, RNA in situ)
- Rbf: (embryonic stage 9, RNA in situ); (embryonic stage 10, RNA in situ)
- Rbf2: (embryonic stage 9, RNA in situ); (embryonic stage 10, RNA in situ)
- Rcc1: (embryonic stage 10, RNA in situ); (embryonic stage 9, RNA in situ)
- rdx: (embryonic stage 9, RNA in situ); (embryonic stage 10, RNA in situ)
- ref(2)P: (embryonic stage 10, RNA in situ); (embryonic stage 9, RNA in situ)
- REG: (embryonic stage 9, RNA in situ); (embryonic stage 10, RNA in situ)
- rept: (embryonic stage 10, RNA in situ); (embryonic stage 9, RNA in situ)
- REPTOR: (embryonic stage 10, RNA in situ); (embryonic stage 9, RNA in situ)
- RfC4: (embryonic stage 9, RNA in situ); (embryonic stage 10, RNA in situ)
- Rga (Regena): (embryonic stage 10, RNA in situ); (embryonic stage 9, RNA in situ)
- RhoGAP18B: (embryonic stage 11, RNA in situ); (embryonic stage 12, RNA in situ)
- RhoGAP71E: (embryonic stage 10, RNA in situ); (embryonic stage 9, RNA in situ)
- RhoGEF3: (embryonic stage 9, RNA in situ); (embryonic stage 10, RNA in situ)
- RhoGEF4: (embryonic stage 10, RNA in situ); (embryonic stage 9, RNA in situ)
- RhoU: (embryonic stage 12, RNA in situ); (embryonic stage 9, RNA in situ); 2 more
- Rif1: (embryonic stage 10, RNA in situ); (embryonic stage 9, RNA in situ)
- RNaseX25: (embryonic stage 9, RNA in situ); (embryonic stage 10, RNA in situ)
- rngo: (embryonic stage 10, RNA in situ); (embryonic stage 9, RNA in situ)
- RnpS1: (embryonic stage 10, RNA in situ); (embryonic stage 9, RNA in situ)
- RnrS: (embryonic stage 10, RNA in situ); (embryonic stage 9, RNA in situ)
- row: (embryonic stage 9, RNA in situ); (embryonic stage 10, RNA in situ)
- RPA1: (embryonic stage 9, RNA in situ); (embryonic stage 10, RNA in situ)
- RPA2: (embryonic stage 10, RNA in situ); (embryonic stage 9, RNA in situ)
- Rrp1: (embryonic stage 10, RNA in situ); (embryonic stage 9, RNA in situ)
- Rtel1: (embryonic stage 9, RNA in situ); (embryonic stage 10, RNA in situ)
- rump: (embryonic stage 10, RNA in situ); (embryonic stage 9, RNA in situ)
- run: (embryonic stage 10, RNA in situ); (embryonic stage 9, RNA in situ)
- S: (embryonic stage 9, RNA in situ); (embryonic stage 10, RNA in situ)
- sala: (embryonic stage 9, RNA in situ); (embryonic stage 12, RNA in situ); 2 more
- salm: (embryonic stage 11, RNA in situ); (embryonic stage 12, RNA in situ); 2 more
- Sarm: (embryonic stage 11, RNA in situ); (embryonic stage 12, RNA in situ)
- Sce: (embryonic stage 9, RNA in situ); (embryonic stage 10, RNA in situ)
- scra: (embryonic stage 9, RNA in situ); (embryonic stage 10, RNA in situ)
- sd: (embryonic stage 9, RNA in situ); (embryonic stage 10, RNA in situ)
- Sdc: (embryonic stage 9, RNA in situ); (embryonic stage 10, RNA in situ)
- sdt: (embryonic stage 11, RNA in situ); (embryonic stage 12, RNA in situ)
- Sema5c: (embryonic stage 11, RNA in situ); (embryonic stage 12, RNA in situ); 2 more
- Septin2: (embryonic stage 10, RNA in situ); (embryonic stage 9, RNA in situ)
- seq: (embryonic stage 10, RNA in situ); (embryonic stage 9, RNA in situ)
- Set8: (embryonic stage 10, RNA in situ); (embryonic stage 9, RNA in situ)
- Sf3b2 (Splicing factor 3b subunit 2): (embryonic stage 10, RNA in situ); (embryonic stage 9, RNA in situ)
- Sf3b6: (embryonic stage 9, RNA in situ); (embryonic stage 10, RNA in situ)
- Sgsh: (embryonic stage 11, RNA in situ); (embryonic stage 12, RNA in situ)
- shg: (embryonic stage 11, RNA in situ); (embryonic stage 12, RNA in situ); 2 more
- Shrm: (embryonic stage 9, RNA in situ); (embryonic stage 10, RNA in situ); 2 more
- sip2: (embryonic stage 9, RNA in situ); (embryonic stage 10, RNA in situ)
- Sirt4: (embryonic stage 9, RNA in situ); (embryonic stage 10, RNA in situ)
- Sirup: (embryonic stage 9, RNA in situ); (embryonic stage 10, RNA in situ)
- siz: (embryonic stage 9, RNA in situ); (embryonic stage 10, RNA in situ)
- skd: (embryonic stage 12, RNA in situ); (embryonic stage 10, RNA in situ); 2 more
- skl: (embryonic stage 10, RNA in situ); (embryonic stage 9, RNA in situ)
- sktl: (embryonic stage 10, RNA in situ); (embryonic stage 9, RNA in situ)
- Slbp: (embryonic stage 9, RNA in situ); (embryonic stage 10, RNA in situ)
- slp2: (embryonic stage 9, RNA in situ); (embryonic stage 10, RNA in situ)
- smal: (embryonic stage 10, RNA in situ); (embryonic stage 12, RNA in situ); 2 more
- SMC2: (embryonic stage 9, RNA in situ); (embryonic stage 10, RNA in situ)
- smg: (embryonic stage 9, RNA in situ); (embryonic stage 10, RNA in situ)
- smo: (embryonic stage 11, RNA in situ); (embryonic stage 10, RNA in situ); 2 more
- sn: (embryonic stage 10, RNA in situ); (embryonic stage 9, RNA in situ)
- sna: (embryonic stage 9, RNA in situ); (embryonic stage 10, RNA in situ)
- Snr1: (embryonic stage 9, RNA in situ); (embryonic stage 10, RNA in situ)
- sob (sister of odd and bowl): (embryonic stage 10, RNA in situ); (embryonic stage 9, RNA in situ)
- SoxN: (embryonic stage 9, RNA in situ); (embryonic stage 10, RNA in situ)
- Spc105R: (embryonic stage 10, RNA in situ); (embryonic stage 9, RNA in situ); 2 more
- spi: (embryonic stage 11, RNA in situ); (embryonic stage 12, RNA in situ)
- spidey: (embryonic stage 9, RNA in situ); (embryonic stage 10, RNA in situ)
- SRPK: (embryonic stage 10, RNA in situ); (embryonic stage 9, RNA in situ)
- Stat92E: (embryonic stage 10, RNA in situ); (embryonic stage 9, RNA in situ); 2 more
- stau (staufen): (embryonic stage 9, RNA in situ); (embryonic stage 10, RNA in situ)
- sti: (embryonic stage 9, RNA in situ); (embryonic stage 10, RNA in situ)
- su(Hw): (embryonic stage 10, RNA in situ); (embryonic stage 9, RNA in situ)
- Su(var)3-7 (Suppressor of variegation 3-7): (embryonic stage 10, RNA in situ); (embryonic stage 9, RNA in situ)
- Sulf1: (embryonic stage 10, RNA in situ); (embryonic stage 9, RNA in situ)
- Taf13: (embryonic stage 9, RNA in situ); (embryonic stage 10, RNA in situ)
- tap: (embryonic stage 9, RNA in situ); (embryonic stage 10, RNA in situ)
- Tet: (embryonic stage 10, RNA in situ); (embryonic stage 9, RNA in situ)
- TfAP-2: (embryonic stage 9, RNA in situ); (embryonic stage 10, RNA in situ)
- TfIIA-S: (embryonic stage 9, RNA in situ); (embryonic stage 10, RNA in situ)
- Thor: (embryonic stage 10, RNA in situ); (embryonic stage 9, RNA in situ)
- timeout: (embryonic stage 10, RNA in situ); (embryonic stage 9, RNA in situ)
- tkv: (embryonic stage 9, RNA in situ); (embryonic stage 10, RNA in situ)
- tld: (embryonic stage 10, RNA in situ); (embryonic stage 9, RNA in situ)
- tll: (embryonic stage 10, RNA in situ); (embryonic stage 9, RNA in situ)
- Tmem214: (embryonic stage 9, RNA in situ); (embryonic stage 12, RNA in situ); 2 more
- toc: (embryonic stage 9, RNA in situ); (embryonic stage 10, RNA in situ)
- Toll-6: (embryonic stage 9, RNA in situ); (embryonic stage 10, RNA in situ)
- Toll-7: (embryonic stage 10, RNA in situ); (embryonic stage 11, RNA in situ); 2 more
- toy: (embryonic stage 10, RNA in situ); (embryonic stage 9, RNA in situ)
- TP53INP: (embryonic stage 9, RNA in situ); (embryonic stage 10, RNA in situ)
- Traf4 (TNF-receptor-associated factor 4): (embryonic stage 9, RNA in situ); (embryonic stage 10, RNA in situ)
- trbl: (embryonic stage 9, RNA in situ); (embryonic stage 10, RNA in situ)
- Tre1: (embryonic stage 9, RNA in situ); (embryonic stage 10, RNA in situ)
- Trim9: (embryonic stage 10, RNA in situ); (embryonic stage 9, RNA in situ)
- trn: (embryonic stage 10, RNA in situ); (embryonic stage 9, RNA in situ)
- trx: (embryonic stage 10, RNA in situ); (embryonic stage 9, RNA in situ)
- Ts: (embryonic stage 9, RNA in situ); (embryonic stage 10, RNA in situ)
- tsl: (embryonic stage 10, RNA in situ); (embryonic stage 9, RNA in situ)
- Tsp (Thrombospondin): (embryonic stage 10, RNA in situ); (embryonic stage 9, RNA in situ)
- Uba1: (embryonic stage 9, RNA in situ); (embryonic stage 10, RNA in situ)
- Uba5: (embryonic stage 11, RNA in situ); (embryonic stage 12, RNA in situ)
- velo: (embryonic stage 9, RNA in situ); (embryonic stage 10, RNA in situ)
- vls (valois): (embryonic stage 10, RNA in situ); (embryonic stage 9, RNA in situ)
- wbl (windbeutel): (embryonic stage 11, RNA in situ); (embryonic stage 12, RNA in situ)
- wdn: (embryonic stage 9, RNA in situ); (embryonic stage 10, RNA in situ)
- wech: (embryonic stage 9, RNA in situ); (embryonic stage 10, RNA in situ)
- wg (wingless): (embryonic stage 10, RNA in situ); (embryonic stage 9, RNA in situ)
- wnd: (embryonic stage 11, RNA in situ); (embryonic stage 10, RNA in situ); 2 more
- Wnt4: (embryonic stage 10, RNA in situ); (embryonic stage 9, RNA in situ)
- wntD: (embryonic stage 10, RNA in situ); (embryonic stage 9, RNA in situ)
- x16: (embryonic stage 9, RNA in situ); (embryonic stage 10, RNA in situ)
- XNP: (embryonic stage 9, RNA in situ); (embryonic stage 10, RNA in situ)
- yellow-e3: (embryonic stage 10, RNA in situ); (embryonic stage 9, RNA in situ)
- yem: (embryonic stage 10, RNA in situ); (embryonic stage 9, RNA in situ)
- ZAP3 (ZAP3): (embryonic stage 10, RNA in situ); (embryonic stage 9, RNA in situ)
- zf30C: (embryonic stage 10, RNA in situ); (embryonic stage 9, RNA in situ)
- Zn72D: (embryonic stage 9, RNA in situ); (embryonic stage 10, RNA in situ)

Identifier: FBbt:00015255
Parent terms: is a developing embryonic structure; is a head epidermis primordium; is a anterior ectoderm derivative; part of extended germ band embryo; part of dorsal closure embryo
